Organism: Homo sapiens
Source: Rat Genome Database disease ontology annotations
Evidence codes: IAGP association of genotype and phenotype; ISS sequence or structural similarity

Genes annotated directly (14):
- ABCD4 (ATP binding cassette subfamily D member 4): IAGP from ClinVar PMID:25741868
- CHD7 (chromodomain helicase DNA binding protein 7): IAGP from ClinVar PMID:25741868
- CLCN4 (Cl-/H+ antiporter 4): IAGP from ClinVar PMID:25741868
- FGFR2 (fibroblast growth factor receptor 2): IAGP from ClinVar PMID:10067911
- FLNA (filamin A): IAGP from ClinVar PMID:28492532
- KMT5B (lysine methyltransferase 5B): IAGP from ClinVar
- LINS1 (lines homolog 1): IAGP from ClinVar
- MAP1B (microtubule associated protein 1B): IAGP from ClinVar PMID:25741868
- MAP3K7 (mitogen-activated protein kinase kinase kinase 7): IAGP from ClinVar PMID:25741868
- MRPS34 (mitochondrial ribosomal protein S34): IAGP from ClinVar PMID:25741868
- NOS1 (nitric oxide synthase 1): ISS from MouseDO
- NSD2 (nuclear receptor binding SET domain protein 2): IAGP from ClinVar PMID:23823660
- PAK3 (p21 (RAC1) activated kinase 3): IAGP from ClinVar PMID:25741868
- PLCG1 (phospholipase C gamma 1): IAGP from ClinVar PMID:25741868

Further genes annotated to more specific terms (1):
- FOXF1 (forkhead box F1)

Disease: hypertrophic pyloric stenosis
A pyloric stenosis characterized by the enlargement of the muscle surrounding the pylorus, causing severe projectile non-bilious vomiting.
Identifier: DOID:12638
Synonyms: congenital hypertrophic pyloric stenosis; congenital or infantile stricture of pylorus; MIM:PS179010
Parent terms: is a pyloric stenosis
Child terms with annotated genes: Infantile Hypertrophic Pyloric Stenosis 5 (1)
